brain ischemia
Homo sapiens, Harmonizome dataset GAD Gene-Disease Associations

Set type: disease
Association: gene-disease associations curated from genetic association studies
Measurement: genetic association by data aggregation from genome-wide association and other genetic association studies

Genes (13):
- AGT (angiotensinogen)
- CRP (C-reactive protein)
- PLAT (plasminogen activator, tissue type)
- ACE (angiotensin I converting enzyme)
- SERPINE1 (serpin family E member 1)
- CPB2 (carboxypeptidase B2)
- GSTM1 (glutathione S-transferase mu 1)
- PON1 (paraoxonase 1)
- MTHFR (methylenetetrahydrofolate reductase)
- F5 (coagulation factor V)
- AGTR1 (angiotensin II receptor type 1)
- F2 (coagulation factor II, thrombin)
- GSTT1 (glutathione S-transferase theta 1)
